# immune response

Organism: Rattus norvegicus
Source: Gene Ontology annotations
Aspect: biological process
Further genes annotated only to more specific terms: 832
Evidence codes: IBA biological aspect of ancestor; IDA direct assay; IEA electronic annotation; IEP expression pattern; IMP mutant phenotype; ISO sequence orthology; ISS sequence or structural similarity; NAS non-traceable author statement; TAS traceable author statement

Any immune system process that functions in the calibrated response of an organism to a potential internal or invasive threat.

Genes annotated directly (42):
- Bpi (bactericidal/permeability-increasing protein): involved in, IDA PMID:11445707
- C1qb (complement C1q B chain): involved in, TAS PMID:7594503
- C1qbp (complement C1q binding protein): involved in, TAS PMID:9414106
- C4bpa (complement component 4 binding protein, alpha): involved in, TAS PMID:12232502; IEA
- Ccr2 (C-C motif chemokine receptor 2): acts upstream of or within, ISO | involved in, IEA; IBA
- Ccr7 (C-C motif chemokine receptor 7): acts upstream of or within, ISO | involved in, IEA; IBA
- Cd24 (CD24 molecule): involved in, IEP PMID:16380169
- Cd274 (CD274 molecule): involved in, IBA; ISO
- Cd28 (Cd28 molecule): involved in, TAS PMID:11877302; IEA
- Cebpg (CCAAT/enhancer binding protein gamma): involved in, ISS; ISO
- Clec4e (C-type lectin domain family 4, member E): involved in, ISO; ISS PMID:19171887
- Colec12 (collectin sub-family member 12): acts upstream of or within, ISO | involved in, IEA
- Cx3cr1 (C-X3-C motif chemokine receptor 1): involved in, ISS; IBA; ISO
- Cxcl10 (C-X-C motif chemokine ligand 10): involved in, IDA PMID:12023393; IEA
- Cxcl11 (C-X-C motif chemokine ligand 11): involved in, IMP PMID:15322564; IEA
- Fcer1a (Fc epsilon receptor Ia): involved in, TAS PMID:2522441
- Fth1 (ferritin heavy chain 1): involved in, ISS
- Gpsm3 (G-protein signaling modulator 3): involved in, TAS PMID:15096500
- Ifi44l (interferon-induced protein 44-like): acts upstream of or within, ISO | involved in, IBA
- Il10 (interleukin 10): involved in, IMP PMID:8484757; IEA; IBA
- Il4r (interleukin 4 receptor): involved in, TAS PMID:10703665
- Irf8 (interferon regulatory factor 8): acts upstream of or within, ISO | involved in, ISO
- Lat (linker for activation of T cells): involved in, IBA; ISO
- Lax1 (lymphocyte transmembrane adaptor 1): involved in, IEA; IBA; ISO
- Ltb (lymphotoxin beta): involved in, TAS PMID:9552007; IEA
- Myl11 (myosin light chain 11): involved in, IEP PMID:16380169
- Nedd4 (NEDD4 E3 ubiquitin protein ligase): involved in, IEP PMID:11248052; IEA
- Nrros (negative regulator of reactive oxygen species): involved in, ISS; IBA; IEA; ISO
- Oprm1 (opioid receptor, mu 1): involved in, TAS PMID:11572871
- P2ry14 (purinergic receptor P2Y14): involved in, IMP PMID:9295203; NAS PMID:9295203
- Pf4 (platelet factor 4): involved in, IDA PMID:12383857; IEA
- Pglyrp1 (peptidoglycan recognition protein 1): involved in, TAS PMID:11145837; IBA
- Plscr1 (phospholipid scramblase 1): involved in, IMP PMID:11259432
- RT1-Bb (RT1 class II, locus Bb): acts upstream of or within, ISO | involved in, IEA
- RT1-L3 (RT1 class Ib, locus L3): involved in, TAS PMID:15034685; IEA
- Sectm1b (secreted and transmembrane 1B): involved in, NAS PMID:9480746; IEA
- Tlr2 (toll-like receptor 2): involved in, NAS PMID:12831613; IEA
- Tlr6 (toll-like receptor 6): involved in, TAS PMID:15623512; IEA
- Tnfaip1 (TNF alpha induced protein 1): involved in, ISS; IEA; ISO
- Tnfrsf1b (TNF receptor superfamily member 1B): involved in, IDA PMID:12376316
- Tnfsf13b (TNF superfamily member 13b): involved in, IEA; IBA; ISO
- Vpreb1a (V-set pre-B cell surrogate light chain 1A): acts upstream of or within, ISO | involved in, IBA

Genes annotated directly: involved in, IEA (132):
AABR07028902.1 AABR07035218.1 Aire B2m Bloc1s6 C6 C7 C8a C8b C9 Ccl1 Ccl11 Ccl12 Ccl17 Ccl19 Ccl2 Ccl20 Ccl21 Ccl22 Ccl24 Ccl25 Ccl27 Ccl28 Ccl3 Ccl4
Ccl5 Ccl6 Ccl7 Ccl9 Ccr4 Cd4 Cd40lg Cd70 Cd74 Csf2 Csf3 Cst7 Ctf1 Ctla4 Cx3cl1 Cxcl1 Cxcl12 Cxcl13 Cxcl14 Cxcl2 Cxcl3 Cxcl6 Cxcl9 Endou Enpp1
Enpp2 Fas Faslg Hmgb1 Hmgb1l1 Hmgb1l2 Hmgb1l3 Hmgb1l5 Icam1 Ifnb1 Il12a Il13 Il15 Il18r1 Il2 Il21 Il23a Il2ra Il3 Il36b Il4 Il5 Il6 Il7 Irak1bp1
Lif LOC108350839 LOC134478941 LOC134483981 LOC134485624 LOC688090 Lst1 Ltbr Ly86 Lyst Nbn Nfil3 Osm Ppbp Prg2 Prg3 Prg4 Ptx3 Rag1 RT1-A3 RT1-B RT1-Ba RT1-CE11 RT1-CE12 RT1-CE15
RT1-CE3 RT1-CE4 RT1-CE5 RT1-Cl RT1-Da RT1-Db2 RT1-DMa RT1-DMb RT1-DOa RT1-DOb RT1-Ha RT1-O1l1 RT1-S2 RT1-T24-4 Sectm1a Tcam1 Tlr1 Tlr10 Tlr4 Tlr5 Tnfsf10 Tnfsf11 Tnfsf12 Tnfsf14 Tnfsf15
Tnfsf18 Tnfsf4 Tnfsf8 Tnfsf9 Tyrobp Vtn Xcl1

Genes annotated directly: acts upstream of or within, ISO (24):
- Abcc1 (ATP binding cassette subfamily C member 1)
- Afp (alpha-fetoprotein)
- Ankrd22 (ankyrin repeat domain 22)
- Blvra (biliverdin reductase A)
- Cblb (Cbl proto-oncogene B)
- Cd101 (CD101 molecule)
- Cd300e (Cd300e molecule)
- Cfh (complement factor H)
- Clec1a (C-type lectin domain family 1, member A)
- Cmtm4 (CKLF-like MARVEL transmembrane domain containing 4)
- Cmtm6 (CKLF-like MARVEL transmembrane domain containing 6)
- Gimap6 (GTPase, IMAP family member 6)
- Itgb6 (integrin subunit beta 6)
- Itgb8 (integrin subunit beta 8)
- Lpin1 (lipin 1)
- Muc19 (mucin 19, oligomeric)
- Nkx2-3 (NK2 homeobox 3)
- Pmp22 (peripheral myelin protein 22)
- Scap (SREBF chaperone)
- Sco1 (synthesis of cytochrome C oxidase 1)
- Tlr9 (toll-like receptor 9)
- Traf6 (TNF receptor associated factor 6)
- Trex1 (three prime repair exonuclease 1)
- Vav1 (vav guanine nucleotide exchange factor 1)

Genes annotated directly: involved in, IEA; IBA (20):
Ccr10 Ccr1l1 Ccr5 Ccr6 Ccr8 Ccr9 Cxcr5 Eda Il18 Il1a Il1b Il1f10 Il1rn Il36a Il36g Il36rn Lta RT1-A Tnf Tnfsf13

Genes annotated directly: involved in, IEA; ISO (16):
Thbs1, Oprk1, Zap70, RT1-Db1, Ifng, Smad3, Bmpr1a, Bmp6, Was, Tgfbr3, Fbn1, RT1-CE16, Usp25, Map3k14, Smad6, Ccr1

Genes annotated directly: involved in, ISO (13):
- Crip1 (cysteine rich protein 1)
- Igf1r (insulin-like growth factor 1 receptor)
- Ikbke (inhibitor of nuclear factor kappa B kinase subunit epsilon)
- Jun (Jun proto-oncogene, AP-1 transcription factor subunit)
- Lgals5 (galectin 5)
- Marchf1 (membrane associated ring-CH-type finger 1)
- Ms4a2 (membrane spanning 4-domains A2)
- Pnp (purine nucleoside phosphorylase)
- Ptger4 (prostaglandin E receptor 4)
- Serpinb9 (serpin family B member 9)
- Siral1 (SIR2 antiphage like 1)
- Slpi (secretory leukocyte peptidase inhibitor)
- Traf3ip2 (Traf3 interacting protein 2)

Genes annotated directly: involved in, IBA (88):
Slamf9 ENSRNOG00000069757 ENSRNOG00000067056 Cxcr3 Igkvl15 Asgr1 Pglyrp2 Pecam1 Il20 ENSRNOG00000070662 ENSRNOG00000070159 LOC102550682 Pglyrp4 Psg19 ENSRNOG00000067894 Ceacam12 RT1-M1-5 ENSRNOG00000066470 RT1-M6-2 ENSRNOG00000064389 Cxcr1 Pglyrp3 Ceacam9 AABR07034730.2 LOC690527
Ackr2 ENSRNOG00000068381 C10h17orf99 RT1-A2 Mill1 Slamf1 Cd86 ENSRNOG00000066577 Il24 Cd209a Map3k7 ENSRNOG00000065160 ENSRNOG00000064832 Cd209d Ceacam3 Cd209e ENSRNOG00000067679 Igkv6d-21 Ackr3 Ceacam15l1 Cd207 ENSRNOG00000064061 Ccrl2 LOC134485743 Cd209f
Asgr2 Cd209al3 Slamf8 Clec4f Mill2 Cxcr2 LOC120098290 Azgp1 Vpreb1b ENSRNOG00000070192 Cxcr4 Cd1d1 ENSRNOG00000070810 ENSRNOG00000063277 Mr1 ENSRNOG00000065855 Ccr3 Clec4g Slamf7 Cd48 Cd80 Ceacam11 Cd2 Fcrl2 Fcrla
Fcrl6 Slamf6 ENSRNOG00000063035 AABR07034729.1 ENSRNOG00000068499 H2-m10.6l ENSRNOG00000064697 Fcgrt Clec10a Cd244l1 RT1-M2 Cd209fl1 ENSRNOG00000064041

Identifier: GO:0006955
Parent terms: is a immune system process; is a response to stimulus
Child terms with annotated genes: adaptive immune response (220); organ or tissue specific immune response (60); cell activation involved in immune response (197); immune response in gut-associated lymphoid tissue (6); immune response to tumor cell (5); inflammatory response to antigenic stimulus (54); leukocyte migration involved in immune response (3); humoral immune response (222); type 2 immune response (13); innate immune response (576); immunological memory process (5); immune response involved in response to exogenous dsRNA (1)
